Organism: Homo sapiens
Source: Harmonizome dataset DISEASES Text-mining Gene-Disease Association Evidence Scores
Set type: disease
Association: gene-disease associations from automated text-mining of biomedical literature
Measurement: association by text-mining

Genes (28):
- LDHD (lactate dehydrogenase D)
- FUT4 (fucosyltransferase 4)
- GPR15 (G protein-coupled receptor 15)
- PHYH (phytanoyl-CoA 2-hydroxylase)
- PTPRC (protein tyrosine phosphatase receptor type C)
- CT45A1 (cancer/testis antigen family 45 member A1)
- AKAP17A (A-kinase anchoring protein 17A)
- B3GAT1 (beta-1,3-glucuronyltransferase 1)
- ACSL1 (acyl-CoA synthetase long chain family member 1)
- S100A9 (S100 calcium binding protein A9)
- FSCN3 (fascin actin-bundling protein 3)
- IL4R (interleukin 4 receptor)
- BCL6 (BCL6 transcription repressor)
- FSCN2 (fascin actin-bundling protein 2, retinal)
- CD19 (CD19 molecule)
- EPX (eosinophil peroxidase)
- CXCL13 (C-X-C motif chemokine ligand 13)
- TIA1 (TIA1 cytotoxic granule associated RNA binding protein)
- FSCN1 (fascin actin-bundling protein 1)
- CSF1R (colony stimulating factor 1 receptor)
- SDC1 (syndecan 1)
- HTR3A (5-hydroxytryptamine receptor 3A)
- SERPINA1 (serpin family A member 1)
- CD22 (CD22 molecule)
- GZMB (granzyme B)
- CNR1 (cannabinoid receptor 1)
- FGF1 (fibroblast growth factor 1)
- HLA-DRB1 (major histocompatibility complex, class II, DR beta 1)

Set: hodgkin's lymphoma, mixed cellularity
